# PMC5884424-NIHMS74384-supplement-Supplementary Table 5.Xlsx-Deg HSC Vs MEP up-Unnamed 0

Organism: Homo sapiens
Source: Enrichr library Rummagene signatures
Set type: gene sets mined from supplementary tables of open-access papers
Resource: https://rummagene.com/

Labelled up (513):
AASS ABCA13 ABCB1 ADAM19 ADAM28 ADCY4 ADGRG1 ADGRG6 AFAP1L2 AFF3 AKAP13 AKNA ALCAM ANK3 ANKRD13D ANKRD28 ANKRD29 APPL1 ARAP2 AREG ARHGAP27 ARHGEF17 ARHGEF40 ARID1B ARL4C
ARPC5L ARRDC2 ARSG ATF3 ATP10D ATP2B1 ATP8B2 ATP8B4 ATXN7L3 BAALC BAHCC1 BCL3 BHLHE40 BMP4 BST2 BTG1 BTG2 CALCOCO2 CBL CBX4 CCNH CCNL1 CD109 CD34 CD44
CD48 CD52 CD74 CD99 CDA CDKN1A CEACAM3 CEACAM4 CFI CFLAR CHRDL1 CHRM3 CLCF1 CLEC14A CLEC2D CLEC7A CLIP4 CNOT11 CNTRL CPNE2 CRHBP CRIM1 CRYBG1 CSF3R CSGALNACT1
CSRNP1 CTSG CTTNBP2NL CXCL10 CXCR4 CYLD CYRIA CYTH1 CYTIP DACT1 DAPK1 DCAF8 DDX17 DENND5A DICER1 DMTF1 DOCK8 DPYSL3 DRAM1 DRC11 DST DUSP1 DUSP2 DUSP6 DYRK1A
EGR1 EGR3 EIF5 ELK3 ELK4 ELN EMCN EMP1 EPB41L3 EPHA1 EPPK1 ERG ERGIC1 ETV3 EZH1 EZR F11R F3 FAM111A FAM3C FAM43A FBLN5 FCHSD1 FCMR FGD5
FGFR1 FHIP2A FLNB FLT1 FLT3 FMNL1 FNBP1 FOS FOSB FOSL1 FOSL2 FOXO1 FSIP2 FTH1 FXYD6 FXYD6P3 GAS7 GATA3 GBP1 GBP2 GBP3 GFI1 GFOD1 GJA5 GLIPR1
GNA13 GNG11 GPNMB GPR162 GPRIN3 GRK5 GSN GUCY1A1 H1-0 HABP4 HBEGF HDAC9 HECW2 HES1 HHEX HIF1A HIF3A HLA-DMA HLA-DMB HLA-DOA HLA-DQA1 HLA-DQA2 HLA-DQB1 HLA-DQB2 HLA-DRA
HLA-DRB1 HLA-DRB3 HLA-DRB4 HLA-DRB5 HLF HLX HMGA2 HMGN1 HNMT HOPX HOXA3 HYDIN HYLS1 ICOSLG ID2 ID3 IDS IER2 IFI44L IFITM2 IFITM3 IGF1R IGF2BP2 IL1R1 IL24
IL3RA IL6ST INAFM2 INPP4B INPP5D INSYN2A INTS6 INTU IQANK1 IRAK2 IRAK3 IRF1 IRF2BPL IRF8 IRGQ ISCU ISG20 ITGA2 ITGA5 ITGA6 ITM2B ITM2C ITSN2 JAML JCHAIN
JDP2 JUNB JUND JUP KAT6A KCNQ1 KDM5B KLF10 KLF13 KLF2 KLF6 KLF7 KLHL24 KLHL3 KMT2E L3MBTL4 LAPTM5 LATS2 LDB2 LDLRAD2 LDLRAD4 LDLRAP1 LILRA1 LILRA2 LILRA3
LILRA4 LILRA6 LILRB1 LILRB2 LILRB5 LIMCH1 LONRF1 LPAR6 LPIN1 LPP LRBA LRCH1 LRRFIP1 LRRK1 LSP1 LST1 LY6G5B LY96 MAML2 MAP3K8 MARF1 MAST4 MATN1 MBNL1 MCF2L
MCL1 MCOLN2 MCTP1 MDGA2 MDK ME3 MECOM MEF2C MEIS1 MIDN MLLT3 MME MMRN1 MN1 MNDA MPO MPZL2 MSI2 MTARC2 MTMR6 MYH7B MYH9 MYO5C MZB1 NAGK
NAMPT NAV1 NCALD NCKAP1 NFATC4 NFKBIA NINJ1 NKAIN2 NKIRAS1 NKTR NLRP1 NOG NPAS3 NPDC1 NPR3 NPTX2 NRIP1 OAS2 ODF2L OFD1 OGT OPTN P3H4 PACS1 PARP14
PARP8 PATJ PAWR PBXIP1 PDE1A PDE4B PDLIM2 PDLIM3 PELI1 PER1 PHACTR1 PHF11 PIK3C2B PIK3CG PIK3R1 PIM3 PKN2 PLAC1 PLAGL1 PLAT PLCB1 PLEC PLEKHA1 PLEKHO1 PLXND1
POU2F2 PPP1R16B PPP2R5C PPP4R2 PRAM1 PRDM16 PREX2 PRKAA1 PRKCB PRKCH PRKD2 PROB1 PROCR PROM1 PRR5L PRSS1 PRSS2 PRSS3 PRSS3P2 PRUNE2 PTGS2 PTK2B PTPRC PTPRE PYHIN1
RAB21 RANBP2 RAPGEF2 RASSF2 RASSF6 RBM38 RBM5 RBPMS RC3H2 RCSD1 REL RELL1 RETREG1 RFLNB RHPN1 RIC3 RICTOR RILPL2 RNF125 RNF220 SBF2 SCAPER SCN3A SDK2 SELL
SENP7 SESN1 SETBP1 SETD7 SETX SFXN1 SFXN3 SGCE SHISA2 SIM2 SIRPA SKAP1 SLC25A32 SLC2A14 SLC2A3 SLC2A5 SLC30A3 SLC30A4 SLC35E1 SLC5A5 SLC60A1 SLCO3A1 SMCHD1 SNRK SNX10
SNX9 SOCS2 SORBS3 SORL1 SP100 SPATS2L SPINK2 SPIRE2 SPNS3 SPP1 SPTBN1 ST18 ST3GAL5 ST3GAL6 STARD9 STX16 STX3 STYK1 SVIL SYNE3 SYT1 TACC1 TAMALIN TAOK3 TARBP1
TCF4 TCF7L2 TCIM TFEC TFPI TIAM2 TIMP2 TIPARP TLCD2 TLCD5 TLR6 TMEM140 TMEM163 TMEM273 TMEM63A TNFAIP2 TNFRSF1A TNFRSF1B TNFSF8 TNRC6B TOB1 TP53INP1 TPT1 TPT1P8 TRIM56
TRIO TRPS1 TSC22D2 TSC22D3 TSSK4 TTC9 TTN TUBA4A TXNIP U2AF1L4 UBE2H USP36 UTRN VAMP2 VAMP5 VAV3 VIM VLDLR VSIR WBP2NL WDR91 WSB1 XIRP2 YPEL5 YTHDC1
ZBTB21 ZBTB4 ZC3H12A ZFHX3 ZFP36 ZFP36L2 ZKSCAN1 ZNF397 ZNF423 ZNF467 ZNF532 ZNF597 ZYX

Study: PMC5884424
